# regulation of response to tumor cell

Organism: Mus musculus
Source: Gene Ontology annotations
Aspect: biological process
Evidence codes: IEA electronic annotation; ISO sequence orthology

Any process that modulates the frequency, rate, or extent of a response to tumor cell.

Genes annotated directly (1):
- Dapk1 (death associated protein kinase 1): involved in, IEA; ISO

Further genes annotated to more specific terms (43):
- Tgfb1 (transforming growth factor, beta 1)
- Il4i1 (interleukin 4 induced 1)
- Lag3 (lymphocyte-activation gene 3)
- Nectin2 (nectin cell adhesion molecule 2)
- Ufl1 (UFM1 specific ligase 1)
- Cd24a (CD24a antigen)
- Tnfrsf14 (tumor necrosis factor receptor superfamily, member 14 (herpesvirus entry mediator))
- Lao1 (L-amino acid oxidase 1)
- Gzmc (granzyme C)
- Cd226 (CD226 antigen)
- Muc4 (mucin 4)
- Gsdme (gasdermin E)
- Pvr (poliovirus receptor)
- Klre1 (killer cell lectin-like receptor family E member 1)
- Ywhag (tyrosine 3-monooxygenase/tryptophan 5-monooxygenase activation protein, gamma polypeptide)
- Il12b (interleukin 12b)
- Ulbp1 (UL16 binding protein 1)
- Klrk1 (killer cell lectin-like receptor subfamily K, member 1)
- Havcr2 (hepatitis A virus cellular receptor 2)
- Usp5 (ubiquitin specific peptidase 5 (isopeptidase T))
- Hrg (histidine-rich glycoprotein)
- Prkaa1 (protein kinase, AMP-activated, alpha 1 catalytic subunit)
- Pdcd1 (programmed cell death 1)
- Crtam (cytotoxic and regulatory T cell molecule)
- Cd40lg (CD40 ligand)
- Mr1 (major histocompatibility complex, class I-related)
- Mapk3 (mitogen-activated protein kinase 3)
- Klhl22 (kelch-like 22)
- Hmgb1 (high mobility group box 1)
- 4930438A08Rik (RIKEN cDNA 4930438A08 gene)
- Xcl1 (chemokine (C motif) ligand 1)
- Gzmb (granzyme B)
- Ceacam1 (CEA cell adhesion molecule 1)
- Raet1b (retinoic acid early transcript beta)
- Fbxo38 (F-box protein 38)
- Prf1 (perforin 1 (pore forming protein))
- Hspd1 (heat shock protein 1 (chaperonin))
- Cd160 (CD160 antigen)
- Slc22a13 (solute carrier family 22 (organic cation transporter), member 13)
- Btla (B and T lymphocyte associated)
- Il12a (interleukin 12a)
- Cd274 (CD274 antigen)
- Ahr (aryl-hydrocarbon receptor)

Identifier: GO:0002834
Synonyms: regulation of response to tumour cell
Parent terms: is a regulation of response to biotic stimulus
Regulates: regulates response to tumor cell
Child terms with annotated genes: negative regulation of response to tumor cell (19); positive regulation of response to tumor cell (26); regulation of immune response to tumor cell (43)
